Organism: Mus musculus (genes given as human orthologs)
Source: Harmonizome dataset WikiPathways Pathways 2014
Set type: pathway

Genes (97):
- AKT1 (AKT serine/threonine kinase 1)
- ATF1 (activating transcription factor 1)
- ATF2 (activating transcription factor 2)
- BAD (BCL2 associated agonist of cell death)
- BAX (BCL2 associated X, apoptosis regulator)
- BCL2 (BCL2 apoptosis regulator)
- BCL2L1 (BCL2 like 1)
- BCL2L11 (BCL2 like 11)
- BIRC5 (baculoviral IAP repeat containing 5)
- BMX (BMX non-receptor tyrosine kinase)
- CBL (Cbl proto-oncogene)
- CHEK1 (checkpoint kinase 1)
- CISH (cytokine inducible SH2 containing protein)
- CREB1 (cAMP responsive element binding protein 1)
- CRK (CRK proto-oncogene, adaptor protein)
- CRKL (CRK like proto-oncogene, adaptor protein)
- CSF2RB (colony stimulating factor 2 receptor subunit beta)
- DNM1 (dynamin 1)
- FCER2 (Fc epsilon receptor II)
- FES (FES proto-oncogene, tyrosine kinase)
- FOXO1 (forkhead box O1)
- FYN (FYN proto-oncogene, Src family tyrosine kinase)
- GAB1 (GRB2 associated binding protein 1)
- GAB2 (GRB2 associated binding protein 2)
- GATA1 (GATA binding protein 1)
- GATA2 (GATA binding protein 2)
- GRB2 (growth factor receptor bound protein 2)
- GSK3A (glycogen synthase kinase 3 alpha)
- GSK3B (glycogen synthase kinase 3 beta)
- HCK (HCK proto-oncogene, Src family tyrosine kinase)
- HRAS (HRas proto-oncogene, GTPase)
- HSPB1 (heat shock protein family B (small) member 1)
- ID1 (inhibitor of DNA binding 1)
- IL3RA (interleukin 3 receptor subunit alpha)
- INPP5D (inositol polyphosphate-5-phosphatase D)
- JAK1 (Janus kinase 1)
- JAK2 (Janus kinase 2)
- KCNIP3 (potassium voltage-gated channel interacting protein 3)
- KRAS (KRas proto-oncogene, GTPase)
- LCK (LCK proto-oncogene, Src family tyrosine kinase)
- LYN (LYN proto-oncogene, Src family tyrosine kinase)
- MAP2K1 (mitogen-activated protein kinase kinase 1)
- MAPK1 (mitogen-activated protein kinase 1)
- MAPK14 (mitogen-activated protein kinase 14)
- MAPK3 (mitogen-activated protein kinase 3)
- MAPK7 (mitogen-activated protein kinase 7)
- MAPK8 (mitogen-activated protein kinase 8)
- MAPK9 (mitogen-activated protein kinase 9)
- MAPKAPK2 (MAPK activated protein kinase 2)
- MATK (megakaryocyte-associated tyrosine kinase)
- MMP2 (matrix metallopeptidase 2)
- MMP9 (matrix metallopeptidase 9)
- MRAS (muscle RAS oncogene homolog)
- NFKB1 (nuclear factor kappa B subunit 1)
- PAK1 (p21 (RAC1) activated kinase 1)
- PIK3CA (phosphatidylinositol-4,5-bisphosphate 3-kinase catalytic subunit alpha)
- PIK3CD (phosphatidylinositol-4,5-bisphosphate 3-kinase catalytic subunit delta)
- PIK3R1 (phosphoinositide-3-kinase regulatory subunit 1)
- PIK3R2 (phosphoinositide-3-kinase regulatory subunit 2)
- PPP2CA (protein phosphatase 2 catalytic subunit alpha)
- PRKACA (protein kinase cAMP-activated catalytic subunit alpha)
- PRKCA (protein kinase C alpha)
- PRKCB (protein kinase C beta)
- PTK2 (protein tyrosine kinase 2)
- PTPN11 (protein tyrosine phosphatase non-receptor type 11)
- PTPN6 (protein tyrosine phosphatase non-receptor type 6)
- PXN (paxillin)
- RAC1 (Rac family small GTPase 1)
- RAC2 (Rac family small GTPase 2)
- RACK1 (receptor for activated C kinase 1)
- RAF1 (Raf-1 proto-oncogene, serine/threonine kinase)
- RAP1A (RAP1A, member of RAS oncogene family)
- RAPGEF1 (Rap guanine nucleotide exchange factor 1)
- RARA (retinoic acid receptor alpha)
- RPS6KB2 (ribosomal protein S6 kinase B2)
- RXRA (retinoid X receptor alpha)
- SELP (selectin P)
- SHC1 (SHC adaptor protein 1)
- SLC2A1 (solute carrier family 2 member 1)
- SOCS2 (suppressor of cytokine signaling 2)
- SOCS3 (suppressor of cytokine signaling 3)
- SOS1 (SOS Ras/Rac guanine nucleotide exchange factor 1)
- SPI1 (Spi-1 proto-oncogene)
- SRC (SRC proto-oncogene, non-receptor tyrosine kinase)
- STAT1 (signal transducer and activator of transcription 1)
- STAT3 (signal transducer and activator of transcription 3)
- STAT5A (signal transducer and activator of transcription 5A)
- STAT5B (signal transducer and activator of transcription 5B)
- STAT6 (signal transducer and activator of transcription 6)
- SYK (spleen associated tyrosine kinase)
- TEC (tec protein tyrosine kinase)
- TNFRSF1B (TNF receptor superfamily member 1B)
- TYK2 (tyrosine kinase 2)
- VAV1 (vav guanine nucleotide exchange factor 1)
- VCL (vinculin)
- YWHAB (tyrosine 3-monooxygenase/tryptophan 5-monooxygenase activation protein beta)
- YWHAZ (tyrosine 3-monooxygenase/tryptophan 5-monooxygenase activation protein zeta)

Set: IL-3 Signaling Pathway(Mus musculus)
Link: http://www.wikipathways.org/instance/WP373_r69196
